Transcription factor: PLAG1 (PLAG1 zinc finger) (part 2 of 5)
Species: Homo sapiens
Database: UniBind robust binding sites
Method: ChIP-seq peaks with a well-placed motif match, within 1000 bases of a transcription start site; from most of the collection's experiments

Genes with a site, most supported first, continued:
ENSG00000149557, CHEK1, ENSG00000288907, CDON, AP001893.3, RPUSD4, SIRAL1, FOXRED1, SRPRA, TIRAP, ST3GAL4, GSEC, NFRKB, PRDM10, APLP2, ZBTB44-DT, ZBTB44, SNX19, IGSF9B, VPS26B, NCAPD3, GLB1L2, LINC02706, IQSEC3, B4GALNT3,
AC006205.1, NINJ2, NINJ2-AS1, WNK1, ERC1, AC004803.1, FBXL14, AC005342.2, DCP1B, AC005342.1, FKBP4, ITFG2-AS1, ITFG2, ENSG00000258325, FOXM1, RHNO1, TULP3, TEAD4, CRACR2A, ENSG00000283138, TIGAR, PLEKHG6, TNFRSF1A, SCNN1A, LTBR,
VAMP1, NCAPD2, MRPL51, GAPDH, CHD4, ENSG00000285238, LPAR5, ING4, AC125494.1, ZNF384, ENSG00000289303, MLF2, P3H3, TPI1, LRRC23, ENSG00000111671, RPL13P5, ENO2, ATN1, MIR141, MIR200C, MIR200CHG, EMG1, PHB2, ENSG00000290146,
LPCAT3, C1RL, C1RL-AS1, PEX5, AC018653.1, FOXJ2, FAM90A1, ALG1L10P, FAM86FP, AC092745.5, M6PR, LOC105369728, ENSG00000291107, GABARAPL1, YBX3, ETV6, BORCS5, LOH12CR2, DUSP16, CREBL2, CDKN1B, APOLD1, PLBD1, PLBD1-AS1, PLEKHA5,
LDHB, ENSG00000285854, CMAS, ETNK1, ETNK1-DT, DNAI7, ETFRF1, KRAS, AC087239.1, ENSG00000289928, SSPN, ITPR2, STK38L, PPFIBP1, KLHL42, MANSC4, AC009511.2, PTHLH, CCDC91, AC022364.1, FAR2, FAR2-AS1, IPO8, AC012673.1, CAPRIN2,
LINC00941, AC010198.1, ENSG00000291250, SINHCAF, FLJ13224, DENND5B, DENND5B-AS1, ETFBKMT, RESF1, ENSG00000255760, BICD1, BICD1-AS1, DNM1L, YARS2, AC087588.3, PKP2, SYT10, DUX4L27, KIF21A, SLC2A13, GXYLT1, YAF2, PPHLN1, ZCRB1, PRICKLE1,
TWF1, TMEM117, AC025253.2, ENSG00000273015, ARID2, ENSG00000289229, SCAF11, ENSG00000289046, SLC38A4-AS1, AMIGO2, PCED1B, RAPGEF3, SLC48A1, HDAC7, TMEM106C, ENSG00000279840, ASB8, ENSG00000269514, ZNF641, AC090115.1, AC117498.1, ADCY6, ADCY6-DT, CACNB3, ARF3,
ENSG00000272822, WNT10B, WNT1, DDN, DDN-AS1, PRKAG1, KMT2D, DHH-AS1, LMBR1L, TUBA1A, TUBA1C, ENSG00000258101, PRPH, TROAP, C1QL4, DNAJC22, KCNH3, AC020612.4, MCRS1, PRPF40B, FMNL3, BCDIN3D, AQP5, AQP6, RACGAP1,
ASIC1, SMARCD1, COX14, AC074032.1, CERS5, LARP4, DIP2B, SLC11A2, LETMD1, CSRNP2, TFCP2, POU6F1, DAZAP2, SLC4A8, GALNT6, SLC4A8-AS1, SCN8A, ANKRD33, ACVRL1, ACVR1B, TAMALIN, NR4A1, ATG101, KRT85, KRT8,
KRT18, EIF4B, TNS2, TNS2-AS1, SPRYD3, ENSG00000257808, RARG, ESPL1, PFDN5, ENSG00000288663, AAAS, SP1, PRR13, ENSG00000257379, PCBP2, MAP3K12, TARBP2, AC023509.3, HOTAIR, HOXC10, ENSG00000251151, ENSG00000273049, HOXC9, HOXC5, MIR615,
LINC03234, LOC100240735, ENSG00000250432, LINC02381, NFE2, ENSG00000289854, ZNF385A, AC079313.2, ITGA5, GTSF1, PPP1R1A, OR10AE3P, BLOC1S1, ENSG00000258311, CD63, CD63-AS1, GDF11, DNAJC14, TMEM198B, PYM1, CDK2, PMEL, AC025162.1, RAB5B, IKZF4,
RPS26, AC034102.3, ERBB3, PA2G4, MYL6B, MYL6, MYL6B-AS1, SMARCC2, AC073896.4, RNF41, NABP2, SLC39A5, CS, ENSG00000257303, TIMELESS, BAZ2A, ATP5F1B, SNORD59A, PTGES3, NACA, HSD17B6, PRIM1, AC026120.3, ZBTB39, NEMP1,
NAB2, LRP1, STAT6, LRP1-AS, MIR1228, NXPH4, SHMT2, AC137834.2, COXFA4L2, R3HDM2, R3HDM2-DT, INHBE, GLI1, LOC124902947, DDIT3, LOC128125814, MBD6, DCTN2, PIP4K2C, ARHGEF25, B4GALNT1, CDK4, MARCHF9, CYP27B1, METTL1,
EEF1AKMT3, ENSG00000257921, ENSG00000257953, CTDSP2, LINC03235, ATP23, LRIG3, LRIG3-DT, USP15, MIR6125, MON2, MIRLET7I, LINC01465, MIRLET7IHG, AC048341.2, RXYLT1, SRGAP1, XPOT, TBK1, AC135279.4, RASSF3-AS1, RASSF3, TBC1D30, WIF1, LLPH,
LLPH-DT, IRAK3, ENSG00000225422, CAND1, DYRK2, SAXO6, RAP1B, ENSG00000289173, SLC35E3, CPSF6, FRS2, RAB3IP, RAB3IP-DT, KCNMB4, PTPRB, ZFC3H1, THAP2, RAB21, TBC1D15, LOC100128674, LINC02882, ENSG00000257364, ATXN7L3B, AC025257.1, KCNC2,
NAP1L1, ZDHHC17, CSRP2, E2F7, PPP1R12A, PPP1R12A-AS1, METTL25, CCDC59, ENSG00000139323, GALNT4, ENSG00000270344, AC126175.2, ENSG00000289605, BTG1, ENSG00000245904, EEA1, UBE2N, MRPL42, SOCS2, SOCS2-AS1, PLXNC1, NR2C1, METAP2, USP44, CFAP54,
NEDD1, AC008055.2, TMPO, TMPO-AS1, SLC25A3, APAF1, IKBIP, BLTP3B, BLTP3B-DT, ENSG00000257489, GOLGA2P5, SCYL2, DEPDC4, GAS2L3, UTP20, CHPT1, DRAM1, WASHC3, NT5DC3, ENSG00000257327, HSP90B1, TTC41P, MIR3652, UQCC6, TDG,
ENSG00000288744, HCFC2, GLT8D2, NFYB, TXNRD1, CHST11, SLC41A2, ALDH1L2, WASHC4, APPL2, AC078874.1, C12orf75, NUAK1, CKAP4, AC079174.1, TCP11L2, POLR3B, RFX4, TMEM263, TMEM263-DT, CRY1, AC078929.1, PRDM4, ENSG00000258072, WSCD2,
FICD, LINC01498, ISCU, TMEM119, SELPLG, CORO1C, SSH1, USP30, ALKBH2, UNG, AC007637.1, FOXN4, MVK, MMAB, FAM222A, TRPV4, MIR4497, TCHP, GIT2, ANKRD13A, ENSG00000280426, C12orf76, IFT81, ATP2A2, ENSG00000289311,
ARPC3, GPN3, FAM216A, VPS29, RAD9B, ENSG00000278993, PPTC7, PPP1CC, LINC01404, ATXN2, ATXN2-AS, BRAP, ACAD10, ALDH2, MAPKAPK5, MAPKAPK5-AS1, ENSG00000292259, ERP29, TMEM116, NAA25, TRAFD1, HECTD4, PTPN11, RASAL1, DDX54,
RITA1, DRC10, TPCN1, MIR6762, SDSL, LINC01234, ENSG00000257359, RBM19, MAP1LC3B2, ENSG00000257883, SPRING1, RNFT2, ENSG00000290033, HRK, TESC, ENSG00000258285, FBXO21, NOS1, RFC5, WSB2, VSIG10, PEBP1, SUDS3, LOC124903031, BICDL1,
RAB35, RAB35-AS1, GCN1, RPLP0, PXN-AS1, AC004263.1, PXN, MSI1, ENSG00000239881, AC003982.1, TRIAP1, GATC, DYNLL1, SRSF9, NRAV, POP5, CABP1, CABP1-DT, MLEC, UNC119B, SPPL3, ENSG00000286493, HNF1A, HNF1A-AS1, P2RX4,
CAMKK2, RNF34, KDM2B, ENSG00000256742, TMEM120B, RHOF, AC084018.1, AC084018.2, SETD1B, LINC01089, CFAP251, LINC02985, MLXIP, LRRC43, B3GNT4, CLIP1, ZCCHC8, AC127002.2, ENSG00000256044, DENR, CCDC62, HIP1R, VPS37B, ABCB9, OGFOD2,
ENSG00000256028, ARL6IP4, PITPNM2, MPHOSPH9, MTRFR, CDK2AP1, KMT5A, RILPL2, SNRNP35, RILPL1, DDX55, TCTN2, ATP6V0A2, CCDC92, ZNF664, ENSG00000274874, AC068790.9, LOC105370047, ENSG00000279121, NCOR2, AC073593.2, UBC, MIR5188, DHX37, BRI3BP,
ENSG00000280117, AC122688.5, SLC15A4, AC135388.1, STX2, RAN, ENSG00000256151, LINC01257, ENSG00000226356, AC073578.2, ENSG00000256209, ENSG00000279455, SFSWAP, MMP17, ENSG00000279283, PUS1, ENSG00000255992, EP400, AC137590.2, EP400P1, NOC4L, DDX51, AC138466.1, LINC02361, GALNT9,
ENSG00000255916, FBRSL1, MIR6763, AC131212.1, PXMP2, POLE, ENSG00000256632, PGAM5, ANKLE2, GOLGA3, CHFR, ENSG00000236617, ZNF605, LOC124903064, ZNF26, ZNF84, ZNF84-DT, ZNF140, ZNF891, ZNF10, ENSG00000256825, ENSG00000238132, ZMYM5, AL355001.2, ZMYM2,
IL17D, AL161772.1, EEF1AKMT1, XPO4, LATS2, ENSG00000289217, SACS, MIPEP, PCOTH, ENSG00000290660, RNF6, AL138966.2, CDK8, USP12, ENSG00000230641, RASL11A, MTIF3, ENSG00000289827, ENSG00000186184, PDX1, PAN3, ENSG00000261485, POMP, ENSG00000289569, HMGB1,
HSPH1, B3GLCT, PDS5B, STARD13, AL627232.1, RFC3, SOHLH2, SPART-AS1, SPART, RFXAP, SMAD9, PROSER1, NHLRC3, SLC25A15, WBP4, KBTBD7, NAA16, RGCC, VWA8, VWA8-AS1, DGKH, AKAP11, TSC22D1, ENSG00000225727, NUFIP1,
GPALPP1, TPT1, ENSG00000170919, AL138963.4, COG3, LRCH1, RB1, RB1-DT, RCBTB2, AL157813.1, ENSG00000289900, FNDC3A, AL161421.1, PHF11, RCBTB1, SPRYD7, DLEU2, AL137060.3, RNASEH2B, ENSG00000233672, DHRS12, ENSG00000231856, CKAP2, CKAP2-DT, DIAPH3,
TDRD3, BORA, MZT1, DIS3, PIBF1, KLF12, TBC1D4, LMO7, LMO7-AS1, KCTD12, CLN5, ENSG00000283208, FBXL3, MYCBP2-AS1, AC001226.1, POU4F1, OBI1, RBM26, RBM26-AS1, NDFIP2, NDFIP2-AS1, SPRY2, LINC00351, GPR180, ABCC4,
DNAJC3, DNAJC3-DT, RAP2A, AL442067.3, IPO5, STK24, ENSG00000224418, UBAC2, UBAC2-AS1, CLYBL, ZIC5, ZIC2, LINC00554, GGACT, TMTC4, ENSG00000289594, TPP2, BIVM, EFNB2, ARGLU1, ENSG00000272274, NALF1, ABHD13, LIG4, RAB20,
NAXD, NAXD-AS1, CARS2, ING1, ANKRD10, AL442128.2, ARHGEF7, AL353704.1, TEX29, TUBGCP3, ATP11A, ENSG00000274922, MCF2L, F7, F10, CUL4A, DCUN1D2, SLC9D1, TFDP1, GRK1, TMEM255B, RASA3, CDC16, UPF3A, CHAMP1,
ANG, RNASE4, ENSG00000259171, NDRG2, AL161668.4, ARHGEF40, ZNF219, TMEM253, AL161668.1, ENSG00000259003, ENSG00000259054, ABHD4, AC243965.2, OXA1L, OXA1L-DT, MRPL52, AJUBA, ENSG00000258457, ENSG00000259132, C14orf93, PSMB5, CDH24, LOC105370705, HOMEZ, BCL2L2,
PPP1R3E, BCL2L2-PABPN1, PABPN1, NRL, RNF31, ENSG00000259529, IRF9, TM9SF1, ENSG00000288820, TINF2, ENSG00000289979, KHNYN, CBLN3, SDR39U1, ENSG00000258744, FOXG1, LINC01551, COCH, AP4S1, STRN3, HECTD1, HEATR5A, HEATR5A-DT, ARHGAP5, ENSG00000258655,
EGLN3, SPTSSA, CFL2, BAZ1A, BAZ1A-AS1, NFKBIA, MIPOL1, SEC23A, SEC23A-AS1, TRAPPC6B, PNN, PNN-AS1, MIA2, MIA2-AS1, KLHL28, TOGARAM1, PRPF39, PRPF39-DT, FKBP3, LRR1, RPS29, ENSG00000258568, RPL36AL, MGAT2, DNAAF2,
KLHDC2, ARF6, VCPKMT, SOS2, L2HGDH, DMAC2L, MAP4K5, ATL1, NIN, RTRAF, TXNDC16, GPR137C, ERO1A, GNPNAT1, GNPNAT1-DT, FERMT2, AL352979.4, DDHD1, DDHD1-DT, AL365295.1, BMP4, GMFB, SAMD4A, GCH1, MAPK1IP1L,
FBXO34, FBXO34-AS1, ATG14, PELI2, AL138995.1, TMEM260, NAA30, ACTR10, ARID4A, PSMA3-AS1, TOMM20L, ENSG00000258658, JKAMP, L3HYPDH, PCNX4, PCNX4-DT, PPP2R5E, ENSG00000261242, SGPP1, MTHFD1, ENSG00000234911, ZBTB25, ZBTB1, PLEKHG3, SPTB,
ENSG00000288779, RAB15, MAX, LINC02324, FUT8, ENSG00000276116, GPHN, AL359232.1, PLEKHH1, VTI1B, ZFP36L1, ENSG00000289626, ACTN1, ACTN1-DT, DCAF5, AL391262.1, EXD2, GALNT16, AL359317.1, SUSD6, SRSF5, LOC646548, MAP3K9, MAP3K9-DT, PCNX1,
AC004825.2, SIPA1L1, SIPA1L1-AS1, DCAF4, ZFYVE1, RIOX1, MIR4505, ZNF410, BBOF1, ENTPD5, ABCD4, NPC2, ISCA2, LTBP2, YLPM1, DLST, RPS6KL1, EIF2B2, MLH3, ACYP1, ZC2HC1C, TMED10, AL691403.2, AF111167.1, ENSG00000289340,
FOS, JDP2, ENSG00000259319, FLVCR2, FLVCR2-AS1, GPATCH2L, AC016526.4, AF111169.2, IRF2BPL, AC007686.3, CIPC, ENSG00000259164, POMT2, GSTZ1, TMED8, SAMD15, ISM2, ADCK1, STON2, SEL1L, GALC, EML5, TDP1, PSMC1, ENSG00000275198,
RPS6KA5, DGLUCY, SNORA11B, AL135818.3, CCDC88C, CCDC88C-DT, PPP4R3A, TRIP11, ATXN3, CPSF2, NDUFB1, GOLGA5, ITPK1, LYSET, MOAP1, ENSG00000259066, UBR7, GON7, BTBD7, UNC79, COX8C, OTUB2, DDX24, IFI27L1, PPP4R4,
DICER1, DICER1-AS1, CLMN, LINC02292, SYNE3, SYNE3-AS1, C14orf132, PAPOLA, ENSG00000260806, LOC105370645, VRK1, SETD3, CCDC85C, AL160313.1, EML1, EVL, DEGS2, YY1, ENSG00000258982, SLC25A29, ENSG00000258620, BEGAIN, LINC00523, AL132711.1, DLK1,
LINC02314, DIO3OS, PPP2R5C, ENSG00000289049, DYNC1H1, HSP90AA1, WDR20, MOK, ZNF839, CINP, TECPR2, ANKRD9, MIR4309, LINC02323, ENSG00000289862, RCOR1, TRAF3, AMN, CDC42BPB, ENSG00000289207, EXOC3L4, ENSG00000288610, TNFAIP2, ENSG00000259717, ENSG00000289917,
LINC00605, ENSG00000270705, AL161669.3, EIF5, ENSG00000291313, MARK3, CKB, BAG5, COA8, ENSG00000256500, KLC1, ZFYVE21, XRCC3, PPP1R13B, PPP1R13B-DT, LINC02691, TMEM179, MIR4710, INF2, ADSS1, SIVA1, AL583722.2, AKT1, ZBTB42, ENSG00000279140,
CEP170B, PLD4, CLBA1, CDCA4, GPR132, LOC124903398, JAG2, NUDT14, ENSG00000257622, PACS2, BRF1, TEX22, MTA1, MTA1-DT, AL928654.2, CRIP2, CRIP1, TEDC1, ENSG00000230157, AC026495.1, ENSG00000276141, ENSG00000290399, NIPA2, CYFIP1, TUBGCP5,
MKRN3, MAGEL2, NDN, UBE3A, AC104002.3, ENSG00000248334, GOLGA8M, ENSG00000271616, ENSG00000291258, APBA2, NSMCE3, LCIIAR, TJP1, AC022613.2, FAN1, MTMR10, ENSG00000259720, LINC02352, KLF13, OTUD7A, CHRNA7, AVEN, KATNBL1, LPCAT4, GOLGA8A,
GOLGA8B, GJD2, GJD2-DT, AQR, ZNF770, DPH6, DPH6-DT, MEIS2, AC078909.1, SPRED1, TSLIG3B, RASGRP1, THBS1, FSIP1, LOC105370941, GPR176, GPR176-DT, EIF2AK4, SRP14, SRP14-DT, BMF, ENSG00000259239, ENSG00000137843, PAK6-AS1, ANKRD63,
PLCB2, INAFM2, CCDC9B, BAHD1, AC013356.2, CHST14, RPUSD2, RAD51, RAD51-AS1, RMDN3, GCHFR, C15orf62, DNAJC17, ZFYVE19, PPP1R14D, RHOV, ENSG00000274798, ENSG00000251161, CHAC1, INO80, OIP5, NUSAP1, NDUFAF1, ITPKA, LTK,
TYRO3, MGA, MAPKBP1, JMJD7-PLA2G4B, JMJD7, AC020659.2, EHD4, PLA2G4E-AS1, TMEM87A, GANC, HAUS2, LRRC57, ENSG00000285942, STARD9, CDAN1, TMEM62, ATP5PDP1, MAPDA, LCMT2, TP53BP1, MAP1A, PDIA3, CATSPER2P1, ELL3, SERF2,
SERINC4, HYPK, WDR76, GOLM2, ENSG00000289277, CTDSPL2, ENSG00000259595, EIF3J, EIF3J-DT, B2M, PATL2, AC051619.6, AC051619.7, SHF, AC051619.8, AFG2B, SLC30A4, ENSG00000179362, BLOC1S6, ENSG00000260170, AC090527.3, LOC105370802, DUT, DUT-AS1, CEP152,
ENSG00000259700, SECISBP2L, GALK2, COPS2, MIR4716, DTWD1, FAM227B, SLC27A2, GABPB1, ENSG00000244879, GABPB1-IT1, AP4E1, ENSG00000273674, DMXL2, LYSMD2, TMOD2, AC026770.1, TMOD3, GNB5, ENSG00000259577, MYO5A, ATOSA, ENSG00000287500, ONECUT1, RAB27A,
AC018926.2, PIGB, PIGBOS1, CCPG1, PIERCE2, PYGO1, ENSG00000285805, PRTG, RFX7, ZNF280D, TCF12, ENSG00000285253, TCF12-DT, MINDY2, MINDY2-DT, SLTM, CCNB2, GTF2A2, BNIP2, ENSG00000259238, ANXA2, VPS13C, ENSG00000259251, ENSG00000291297, TPM1,
LACTB, RPS27L, APH1B, USP3, HERC1, DAPK2, SNX1, CIAO2A, SNX22, PPIB, PCLAF, ENSG00000259316, ZNF609, OAZ2, PIF1, PLEKHO2, ENSG00000249240, AC103691.2, SPG21, MTFMT, RASL12, PDCD7, CILP, IGDCC3, IGDCC4,
DPP8, HACD3, SLC24A1, INTS14, DENND4A, RAB11A, DIS3L, DIS3L-AS1, TIPIN, SNAPC5, MIR4512, SMAD6, SMAD3, ENSG00000259347, AAGAB, IQCH, C15orf61, IQCH-AS1, MAP2K5, MAP2K5-DT, SKOR1, RNU6-1, PIAS1, CALML4, CLN6,
ENSG00000260007, FEM1B, ENSG00000260657, ANP32A, PAQR5, PAQR5-DT, KIF23, KIF23-AS1, RPLP1, TLE3, MYO9A, SENP8, GRAMD2A, PKM, PARP6, CELF6, ENSG00000273025, HEXA, HEXA-AS1, ENSG00000260729, ARIH1, ENSG00000261423, ADPGK, ADPGK-AS1, NEO1,
REC114, NPTN, CD276, LOXL1, LOXL1-AS1, STOML1, ISLR2, STRA6, AC023300.1, CCDC33-AS1, CYP11A1, ENSG00000261821, AC090826.2, SEMA7A, ARID3B, CLK3, AC100835.1, EDC3, CYP1A1, ENSG00000261606, ULK3, SCAMP2, MPI, FAM219B, SCAMP5,
PRMT2IP, AC113208.5, COMMD4, NEIL1, ENSG00000275645, MAN2C1, ENSG00000260274, SIN3A, AC105137.2, PTPN9, SNUPN, ENSG00000260235, IMP3, AC105020.6, SNX33, ENSG00000260892, CSPG4, ENSG00000246877, LOC101929408, ENSG00000187812, ENSG00000291009, RN7SL319P, UBE2Q2, ETFA, ISL2,
AC027243.1, AC027243.2, SCAPER, RCN2, TSPAN3, HMG20A, PEAK1, LINGO1, AC104758.2, TBC1D2B, SH2D7, CIB2, IREB2, HYKK, PSMA4, CHRNA5, ADAMTS7, CTSH, RASGRF1-AS1, MINAR1, MTHFS, AC015871.7, ST20-MTHFS, ENSG00000259642, AC015871.4,
ENSG00000288604, ZFAND6, FAH, ABHD17C, CEMIP, MIR4514, TLNRD1, LOC128071545, EFL1, SAXO2, RPS17, ENSG00000278013, ENSG00000284803, CPEB1, CPEB1-AS1, AP3B2, WHAMM, HOMER2, RAMAC, C15orf40, ENSG00000260608, ENSG00000288850, BTBD1, MIR4515, TM6SF1,
AC024270.5, HDGFL3, BNC1, SH3GL3, UBE2Q2P12, LOC102724135, ZSCAN2, ENSG00000254779, LOC105370947, ENSG00000291159, WDR73, SEC11A, ZNF592, ALPK3, AKAP13, MIR7706, KLHL25, DET1, ENSG00000173867, AEN, ISG20, ENSG00000259676, HAPLN3, MFGE8, ENSG00000261549,
FANCI, POLG, POLG-DT, POLGARF, ENSG00000279708, MIR9-3HG, AC133637.2, MIR9-3, RHCG, TICRR, MESP1, MESP2, ANPEP, AP3S2, ZNF710, IDH2, ENSG00000259685, SEMA4B, GDPGP1, CIB1, ENSG00000284626, NGRN, ENSG00000275674, ENSG00000214433, ZNF774,
IQGAP1, CRTC3, FURIN, UNC45A, HDDC3, RCCD1, ENSG00000258384, PRC1, SLCO3A1, FAM174B, AC106028.2, ENSG00000272888, ENSG00000288872, NOP35P1, AC107976.1, NR2F2, IGF1R, ENSG00000259424, MEF2A, LYSMD4, RN7SL484P, ENSG00000259655, LRRK1, ALDH1A3-AS1, AC090907.3,
ENSG00000259755, CHSY1, SNRPA1, SNRPA1-DT, PCSK6, TM2D3, ENSG00000289028, TARS3, ENSG00000259236, RHBDF1, MPG, NPRL3, HBZ, HBZP1, HBQ1, LUC7L, FAM234A, ARHGDIG, PDIA2, AXIN1, PGAP6, RPL23AP5, DECR2, RAB11FIP3, CAPN15,
PIGQ, NHLRC4, ENSG00000282907, RAB40C, WFIKKN1, MCRIP2, WDR90, ENSG00000228201, AL022341.2, RHOT2, RHBDL1, STUB1, JMJD8, WDR24, FBXL16, Z97653.1, METRN, HAGHL, CCDC78, CIAO3, MSLN, MIR662, ENSG00000279136, MSLNL, RPUSD1,
CHTF18, GNG13, AL031008.1, LMF1-AS1, LMF1, SOX8, CEROX1, SSTR5, C1QTNF8, ENSG00000260702, AC120498.8, CACNA1H, ENSG00000260403, ENSG00000259910, TPSG1, UBE2I, AC120498.9, BAIAP3, TSR3, GNPTG, UNKL, UNKL-AS1, UQCC4, CCDC154, AL031600.3,
CLCN7, TELO2, TMEM204, IFT140, CRAMP1, JPT2, NME3, NUBP2, SPSB3, IGFALS, HS3ST6, MSRB1, RPL3L, NDUFB10, RPS2, ENSG00000255198, ENSG00000255513, SNORA78, TBL3, ENSG00000277602, NOXO1, GFER, ZNF598, NHERF2, NTHL1,
TSC2, PKD1-AS1, RAB26, CASKIN1, MLST8, BRICD5, PGP, E4F1, DNASE1L2, AC009065.1, ECI1, MIR4717, ABCA3, ABCA17P, CCNF, TEDC2, ENSG00000260874, TEDC2-AS1, NTN3, TBC1D24, AC106820.4, ATP6V0C, ENSG00000259784, AMDHD2, CEMP1,
MIR3178, PDPK1, ENSG00000260565, PRSS27, SRRM2-AS1, SRRM2, ELOB, AC092117.1, PRSS33, PRSS41, PRSS21, ZG16B, PRSS30P, PRSS22, AC003965.2, LOC101929566, FLYWCH2, ENSG00000289222, FLYWCH1, FLYWCH1-AS1, KREMEN2, PAQR4, PKMYT1, AC004233.1, ENSG00000289281,
AC004233.2, TNFRSF12A, CLDN6, HCFC1R1, THOC6, BICDL2, MMP25, LOC124900372, LOC124903629, ZNF205, ZNF213, ZNF213-AS1, AC108134.2, OR1F1, ZNF200, LINC00921, ENSG00000290183, TIGD7, ZNF75A, ZNF174, ZSCAN32, NAA60, ENSG00000263212, IFT38, SLX4,
DNASE1, TRAP1, CREBBP, ADCY9, SRL, TFAP4, ENSG00000288935, GLIS2, AC012676.1, ENSG00000280063, PAM16, VASN, CORO7-PAM16, CORO7, DNAJA3, AC012676.3, HMOX2, NMRAL1, CDIP1, MGRN1, RN7SL850P, DNAAF8, ANKS3, ZNF500, ENSG00000285952,
ROGDI, NAGPA-AS1, ALG1, NAGPA, EEF2KMT, AC026458.2, RBFOX1, METTL22, ABAT, CARHSP1, CARHSP1-DT, USP7, USP7-AS1, AC087190.2, HAPSTR1, RNA5SP404, ATF7IP2, EMP2, NUBP1, ENSG00000289073, TVP23A, DEXI, CLEC16A, AC007220.2, AC007220.1,
RMI2, SOCS1, LOC105371083, LITAF, SNN, ZC3H7A, AC010654.1, RSL1D1, ENSG00000263307, GSPT1, CPPED1, ERCC4, MIR193B, MIR193BHG, PARN, BFAR, PDXDC1, NTAN1, BMERB1, NDE1, CEP20, ABCC1, XYLT1, ARL6IP1, ENSG00000260342,
TMC7, ITPRIPL2, ENSG00000261427, SYT17, GDE1, VPS35L, GPRC5B, REXO5, ERI2, LYRM1, DCUN1D3, AC005632.6, ENSG00000258186, ENSG00000291073, METTL9, MOSMO, AC092119.3, EEF2K, CDR2, CDR2-DT, USP31, COG7, LOC124903667, GGA2, UBFD1,
EARS2, NDUFAB1, PALB2, DCTN5, ERN2, PRKCB, RBBP6, TNRC6A, SLC5A11, ARHGAP17, LINC02175, AC133552.5, ZKSCAN2, ZKSCAN2-DT, ENSG00000261045, NSMCE1, NSMCE1-DT, IL4R, AC106739.1, KATNIP, GTF3C1, XPO6, CLN3, ENSG00000261832, APOBR,
SGF29, AC020765.2, ATXN2L, AC145285.6, MIR4721, SH2B1, TUFM, AC133550.3, ATP2A1, ATP2A1-AS1, RABEP2, SPNS1, ENSG00000261067, LAT, ENSG00000198106, SLC7A5P1, ENSG00000288632, QPRT, SPN, AC009133.3, KIF22, MAZ, ENSG00000238045, PRRT2, ENSG00000280893,
PAGR1, ENSG00000281348, SEZ6L2, ASPHD1, KCTD13, ENSG00000247735, TMEM219, TAOK2, HIRIP3, INO80E, DOC2A, TLCD3B, LOC112694756, ALDOA, AC093512.1, YPEL3, YPEL3-DT, MAPK3, CORO1A, ENSG00000261416, TBC1D10B, ZNF48, ZNF771, DCTPP1, ZNF768,
ENSG00000278922, ZNF764, ZNF688, ZNF785, AC093249.2, ZNF689, ENSG00000289491, ENSG00000288983, PRR14, FBRS, SRCAP, SRCAP-AS1, PHKG2, RNF40, CFAP119, ZNF629, ENSG00000260082, AC106886.3, CTF1, FBXL19, FBXL19-AS1, ORAI3, ENSG00000261487, SETD1A, AC135048.3,
STX4, ZNF668, VKORC1, ENSG00000255439, ENSG00000280160, BCKDK, KAT8, PRSS8, PYCARD, ENSG00000261245, COX6A2, AC026471.5, ZNF843, ARMC5, AC026471.1, RUSF1, RUSF1-DT, AC074050.2, CLUHP3, ZNF267, VPS35, ORC6, MYLK3, HDIP1, GPT2,
DNAJA2, DNAJA2-DT, ENSG00000259983, NETO2, ENSG00000260281, PHKB, ITFG1, LONP2, SIAH1, CBLN1, SYNAGE, ZNF423, ENSG00000279842, AC007603.1, CNEP1R1, TENT4B, ADCY7, MIR6771, BRD7, AC007493.2, NKD1, NOD2, CYLD, CYLD-AS1, MIR3181,
LINC02128, CHD9, AKTIP, LINC02140, LOC105371272, ENSG00000245694, IRX5, ENSG00000289307, LPCAT2, GNAO1, GNAO1-DT, MIR3935, AMFR, HERPUD1, NLRC5, CPNE2, ENSG00000260148, ENSG00000279019, RSPRY1, PSME3IP1, ARL2BP, CX3CL1, CIAPIN1, COQ9, POLR2C,
CCDC102A, AC018552.3, ADGRG3, KATNB1, ENSG00000288753, AC092118.2, KIFC3, MMP15, CSNK2A2, GINS3, AC009118.2, NDRG4, CNOT1, SLC38A7, GOT2, ENSG00000245768, BEAN1, BEAN1-AS1, TK2, AC010542.4, CMTM3, CMTM4, DYNC1LI2, DYNC1LI2-DT, NAE1,
CA7, PDP2, ENSG00000288854, RRAD, CES4A, ENSG00000289415, CBFB, B3GNT9, TRADD, FBXL8, HSF4, NOL3, E2F4, SLC9A5, PLEKHG4, LRRC36, KCTD19, TPPP3, ZDHHC1, HSD11B2, AC009061.1, RIPOR1, AC027682.6, CTCF, LOC100505942,
CARMIL2, ACD, PARD6A, ENKD1, C16orf86, TSNAXIP1, RANBP10, THAP11, NUTF2, CENPT, EDC4, PSKH1, CTRL, ENSG00000261884, LCAT, SLC12A4, DPEP2, DUS2, DDX28, ENSG00000261864, NFATC3, PLA2G15, SLC7A6, SMPD3, ZFP90,
CDH3, CDH3-AS1, HAS3, UTP4, CHTF8, DERPC, SNTB2, VPS4A, PDF, NIP7, COG8, TERF2, NFAT5, MIR1538, NQO1, NQO1-DT, WWP2, PDXDC2P-NPIPB14P, PDXDC2P, ENSG00000290709, PDPR, EXOSC6, AARS1, DDX19B, DDX19A,
DDX19A-DT, ST3GAL2, IL34, ENSG00000260156, VAC14, CMTR2, LOC102723786, ENSG00000261348, ZNF23, ENSG00000247324, MARVELD3, AC009097.2, PHLPP2, AC009097.4, AP1G1, ATXN1L, ZNF821, DHODH, DHX38, TXNL4B, ZFHX3, AC009053.2, PDPR2P, GLG1, RFWD3,
TMPOP2, MLKL, FA2H, WDR59, ZNRF1, ZFP1, CTRB1, BCAR1, CFDP1, AC009163.7, TMEM170A, ENSG00000261717, CHST6, ENSG00000291051, GABARAPL2, KARS1, ENSG00000166848, ENSG00000287194, LINC02125, MON1B, NUDT7, WWOX, DYNLRB2, ENSG00000259867, CDYL2,
CMC2, CENPN, ENSG00000286221, ATMIN, ENSG00000260213, C16orf46, ENSG00000245059, GCSH, ENSG00000260643, ENSG00000284512, GAN, ENSG00000289067, CMIP, AC099524.1, ENSG00000289733, ENSG00000197943, SDR42E1, MPHOSPH6, ENSG00000261029, HSBP1, CDH13-AS2, ENSG00000288849, MLYCD, OSGIN1, NECAB2,
AC040169.3, MBTPS1, ENSG00000260018, WFDC1, ATP2C2, KLHL36, USP10, CRISPLD2, AC025280.2, ENSG00000260340, ZDHHC7, KIAA0513, ENSG00000289551, CIBAR2, LINC02139, AC026469.1, LINC00311, MIR5093, GSE1, GINS2, AC018695.9, CLMB, COX4I1, EMC8, MTHFSD,
FLJ30679, LINC02181, C16orf95, C16orf95-DT, ENSG00000131152, FBXO31, MAP1LC3B, ZCCHC14, ZCCHC14-DT, AC010536.3, KLHDC4, ENSG00000260498, SLC7A5, BANP, MIR5189, ZFPM1-AS1, ZC3H18, ENSG00000289151, CYBA, MVD, SNAI3-AS1, SNAI3, RNF166, CTU2, ENSG00000224888,
AC138028.5, CDT1, APRT, GALNS, TRAPPC2L, CBFA2T3, ENSG00000256982, ACSF3, AC135782.3, LINC00304, CDH15, SLC22A31, ZNF778, ZNF778-DT, ANKRD11, ENSG00000197912, RPL13, ENSG00000200084, CPNE7, CHMP1A, SPATA33, AC010538.1, VPS9D1-AS1, VPS9D1, ZNF276,
TCF25, ENSG00000267048, MC1R, TUBB3, AC092143.2, CENPBD1P, AFG3L1P, DBNDD1, DRC4, URAHP, RPH3AL, ENSG00000262294, VPS53, TLCD3A, GEMIN4, DBIL5P, YWHAE, CRK, MYO1C, INPP5K, PITPNA-AS1, PITPNA, RILP, TLCD2, MIR22HG,
WDR81, RPA1, SMYD4, AC099684.3, HIC1, AC006435.1, MNT, PAFAH1B1, TRPV3, EMC6, TAX1BP3, HASPIN, NCBP3, CAMKK1, P2RX1, ATP2A3, ZZEF1, CYB5D2, SPNS2, ENSG00000229782, PELP1, PELP1-DT, ARRB2, ZMYND15, CXCL16,
GLTPD2, PLD2, MINK1, RNF167, SLC25A11, PFN1, SPAG7, AC004771.4, CAMTA2, AC004771.3, ENSG00000262678, KIF1C, INCA1, ZNF594, ZNF594-DT, RABEP1, NUP88, RPAIN, DERL2, MIS12, NLRP1, TXNDC17, KIAA0753, LOC122526780, MED31,
C17orf100, ENSG00000215067, RNASEK, BACC1, SLC16A13, SLC16A11, ACADVL, DLG4, PHF23, GABARAP, ENSG00000279641, ELP5, CTDNEP1, AC003688.2, YBX2, EIF5A, GPS2, NEURL4, KCTD11, PLSCR3, NLGN2, TMEM102, FGF11, ZBTB4, ENSG00000181222,
TNFSF12, TNFSF12-TNFSF13, TNFSF13, AC016876.3, SENP3, ENSG00000277957, EIF4A1, ENSG00000264772, SNORA48, CD68, MPDU1, MPDU1-AS1, SHBG, FXR2, ATP1B2, EFNB3, KDM6B, NAA38, CHD3, RNF227, PER1, VAMP2, AURKB, PFAS, SLC25A35,
RPL26, ENSG00000263809, ENSG00000288750, NDEL1, MYH10, SCO1, ADPRM, ZNF18, ENSG00000289910, MAP2K4, RPL21P122, HS3ST3A1, ADORA2B, NCOR1, CENPV, SNHG29, ENSG00000277108, LRRC75A, ZNF624, AC098850.2, MPRIP, AC104024.4, PLD6, COPS3, NT5M,
RASD1, PEMT, AC020558.1, SREBF1, DRC3, TOM1L2, GID4, ATPAF2, ALKBH5, AC087164.1, LLGL1, FLII, MIEF2, SMCR8, TOP3A, PRPSAP2, SACK1G, AC007952.4, SNORD3D, EPN2, B9D1, AC124066.1, ALDH3A2, AKAP10, SPECC1,
SPECC1-DT, USP22, TMEM11, TMEM11-DT, NATD1, ENSG00000289453, MAP2K3, FTLP13, ENSG00000266885, AC129926.2, WSB1, MIR4522, LINC03146, KSR1, NOS2, LYRM9, ENSG00000266202, PYY2, TMEM97, TNFAIP1, IFT20, POLDIP2, VMA12, ENSG00000258924, VTN,
SARM1, SLC46A1, UNC119, PIGS, SPAG5, ENSG00000227543, BLTP2, PROCA1, RPL23A, SNORD42B, NEK8, TRAF4, FAM222B, ERAL1, MIR451B, MIR451A, ENSG00000264066, MIR144, MIR4732, FLOT2, AC024267.6, DHRS13, SEZ6, MYO18A, TAOK1,
AC068025.1, MIR4523, ABHD15, TP53I13, AC104564.3, ENSG00000290082, GIT1, AC104564.4, ANKRD13B, CORO6, AC104564.2, SLC6A4, BLMH, CPD, AC005562.1, ENSG00000248121, ENSG00000290395, ENSG00000290928, ENSG00000264538, CRLF3, TEFM, NF1, MIR4733HG, MIR4733, RAB11FIP4,
MIR193A, AC003101.2, COPRS, SUZ12, LRRC37B, ENSG00000264300, ENSG00000277511, RHOT1, LNCMB1, RHBDL3, C17orf75, ZNF207, MIR632, PSMD11, CDK5R1, MYO1D, MYO1D-DT, TMEM98, TMEM132E, TMEM132E-DT, CCT6B, ZNF830, LIG3, RFFL, NLE1,
UNC45B, ENSG00000267321, PEX12, TAF15, AC015849.2, ENSG00000271013, ENSG00000275944, AC243829.1, DHRS11, ENSG00000275613, LHX1, LHX1-DT, AATF, ACACA, TADA2A, DUSP14, ENSG00000289110, SYNRG, AC243585.2, SOCS7, ARHGAP23, LOC101929494, AC006449.1, SRCIN1, EPOP
